Phenotype: DNA metabolism variant
Species: Caenorhabditis elegans
Database: WormBase phenotype annotations
Description: Variations in any process that involves the maintenance, biosynthesis or accumulation of DNA in the organism compared to control.
Identifier: WBPhenotype:0000732
Parent terms: is a metabolic pathway variant; is a cell homeostasis metabolism variant
Child terms with annotated genes: DNA synthesis variant (7); DNA recombination variant (11); DNA repair variant (22); mitochondrial DNA copy number variant (17); oxidative DNA damage variant (2); mitochondrial DNA damage variant (3)

Genes whose perturbation gives this phenotype (4):
- dcr-1 (Death-promoting deoxyribonuclease): (RNAi) WBPaper00036025
- dog-1 (Helicase ATP-binding domain-containing protein): (allele) WBPaper00049914
- cki-1 (Cyclin-dependent kinase inhibitor 1): (RNAi) WBPaper00028868
- cps-6 (Endonuclease G, mitochondrial): (RNAi) WBPaper00036025

Further genes annotated to more specific terms (57):
- atl-1 (Serine/threonine-protein kinase ATR;non-specific serine/threonine protein kinase)
- bec-1 (Beclin homolog)
- brc-1 (Breast cancer type 1 susceptibility protein homolog;RING-type E3 ubiquitin transferase BRCA1)
- cdc-25.1 (M-phase inducer phosphatase cdc-25.1)
- cdt-1 (CDT1 Geminin-binding domain-containing protein)
- cul-4 (Cullin-4)
- cye-1 (G1/S-specific cyclin-E)
- dlc-1 (Dynein light chain 1, cytoplasmic)
- drp-1 (Dynamin-1-like protein drp-1)
- eat-3 (Dynamin-like GTPase OPA1, mitochondrial)
- ercc-1 (ERCC1-like central domain-containing protein)
- exo-1 (Exonuclease 1)
- fbxl-3 (Putative RNA-binding protein EEED8.10)
- fndc-1 (FUN14 domain-containing protein fndc-1)
- fzo-1 (Transmembrane GTPase fzo-1)
- gas-1 (putative NADH dehydrogenase)
- glp-1 (glp-1/Notch intracellular domain)
- gspd-1 (Glucose-6-phosphate 1-dehydrogenase)
- him-1 (Structural maintenance of chromosomes protein 1)
- him-3 (HORMA domain-containing protein)
- him-5 (High Incidence of Males (increased X chromosome loss))
- him-8 (C2H2-type domain-containing protein)
- hmg-5 (HMG box-containing protein 5)
- lig-1 (DNA ligase 1)
- lin-61 (Protein lin-61)
- mks-6 (C2 domain-containing protein)
- mrg-1 (Mortality factor related protein 1)
- nth-1 (Endonuclease III homolog)
- nuo-6 (NADH dehydrogenase)
- pdr-1 (E3 ubiquitin-protein ligase parkin;RBR-type E3 ubiquitin transferase;Ubiquitin-like domain-containing protein)
- phb-1 (Mitochondrial prohibitin complex protein 1)
- phb-2 (Mitochondrial prohibitin complex protein 2)
- pink-1 (Serine/threonine-protein kinase pink-1, mitochondrial)
- pmk-1 (Mitogen-activated protein kinase pmk-1)
- polg-1 (DNA-directed DNA polymerase)
- polh-1 (DNA polymerase eta)
- polk-1 (DNA polymerase kappa)
- polq-1 (DNA polymerase theta)
- R10E4.13
- rad-4
- rec-1 (uncharacterized protein)
- rnr-1 (Ribonucleoside-diphosphate reductase large subunit)
- rnr-2 (Ribonucleoside-diphosphate reductase small chain)
- rol-6 (Cuticle collagen rol-6)
- rpa-2 (Replication protein A C-terminal domain-containing protein)
- scc-2 (Nipped-B-like protein scc-2)
- T14B4.19 (Tantalus domain-containing protein)
- ucp-4 (UnCoupling Protein (mitochondrial substrate carrier))
- ufd-2 (Ubiquitin conjugation factor E4 ufd-2)
- umps-1 (Orotidine 5'-phosphate decarboxylase)
- unc-51 (Serine/threonine-protein kinase unc-51)
- unc-85 (putative histone chaperone asf-1)
- xnd-1 (X chromosome NonDisjunction factor)
- xpa-1 (XPA C-terminal domain-containing protein)
- xpf-1 (DNA repair endonuclease XPF)
- xpg-1 (XPG (Xeroderma Pigmentosum group G) DNA repair gene homolog)
- zhp-3 (Zip homologous protein 3)
